regulation of microvillus length
Mus musculus, Gene Ontology annotations

A process that modulates the length of a microvillus.

Identifier: GO:0032532
Parent terms: is a regulation of microvillus organization; is a regulation of cell projection size
Aspect: biological process
Evidence codes: IC inferred by curator; IEA electronic annotation; IGI genetic interaction; IMP mutant phenotype; ISO sequence orthology; ISS sequence or structural similarity

Genes annotated directly (7):
- Ush1c (USH1 protein network component harmonin): involved in, IMP PMID:24725409
- Cdhr2 (cadherin-related family member 2): involved in, ISS; IEA; ISO
- Ezr (ezrin): involved in, IGI with Pls1, Vil1 PMID:22114352
- Pls1 (plastin 1 (I-isoform)): involved in, IGI with Ezr, Vil1 PMID:22114352
- Vil1 (villin 1): involved in, IGI with Ezr, Pls1 PMID:22114352
- Twf2 (twinfilin actin binding protein 2): involved in, IC PMID:19955359
- Cdhr5 (cadherin-related family member 5): involved in, ISS; ISO
